Red blood cell (erythrocyte), Brain, Hodgkin Lymphoma
Mus musculus, CellMarker 2.0

Cell Ontology: CL:0000232
Papers: DropletQC: improved identification of empty droplets and damaged cells in single-cell RNA-seq data. Genome biology 2021 (PMID 34857027)
Tissue: Brain
Condition: Hodgkin Lymphoma

Marker genes (3):
- Hba-a1 (hemoglobin alpha, adult chain 1): experiment (PMID 34857027)
- HBA2: experiment (PMID 34857027)
- Hbb (hemoglobin beta chain complex): experiment (PMID 34857027)
